GO term: peptidyl-arginine phosphorylation
Species: Gallus gallus
Database: Gene Ontology annotations
Description: The phosphorylation of peptidyl-arginine to form omega-N-phospho-L-arginine.
Identifier: GO:0018109
Parent terms: is a protein phosphorylation; is a peptidyl-arginine modification
Aspect: biological process
Evidence codes: IMP mutant phenotype

Genes annotated directly (1):
- AFAP1 (actin filament associated protein 1): involved in, IMP PMID:15485829
